GO term: (R)-carnitine transport
Species: Rattus norvegicus
Database: Gene Ontology annotations
Description: The directed movement of a (R)-carnitine into, out of or within a cell, or between cells, by means of some agent such as a transporter or pore.
Identifier: GO:1900749
Synonyms: (3R)-3-hydroxy-4-(trimethylammonio)butanoate transport; L-Carnitine transport
Parent terms: is a carnitine transport
Child terms with annotated genes: (R)-carnitine transmembrane transport (3)
Aspect: biological process
Evidence codes: ISO sequence orthology

Genes annotated directly (1):
- Slc22a5 (solute carrier family 22 member 5): involved in, ISO

Shown not to apply (1):
- Slc22a5 : involved in, ISO

Further genes annotated to more specific terms (2):
- Slc6a14 (solute carrier family 6 member 14)
- Slc22a1 (solute carrier family 22 member 1)
